Transcription factor: Neurod1 (neurogenic differentiation 1) (part 1 of 3)
Species: Mus musculus
Database: UniBind robust binding sites
Method: ChIP-seq peaks with a well-placed motif match, within 1000 bases of a transcription start site; from most of the collection's experiments

Genes with a site, most supported first (8511):
Gm16041, St18, Cspp1, Paqr8, Dst, Tbc1d8, Gm38070, Tgfbrap1, AI597479, Gls, Akap19, Wdr12, Marchf4, Rnf25, Stk36, Abcb6, Gm28294, Sgpp2, Gm37884, Mir6353, Gm38365, Kif1a, Hdlbp, Septin2, Sept2,
Insig2, Gm37174, Srgap2, Fam72a, Tmcc2, Gm28441, Gm38140, Gm26642, Ddx59, 9230116N13Rik, B3galt2, Apobec4, Lamc1, Sft2d2, Mpzl1, Fbxo28, ENSMUSG00000102234, Dusp10, 1700056E22Rik, Kctd3, 4930503O07Rik, Zbtb2, Stxbp5, ENSMUSG00000112146, Adgb,
Abracl, ENSMUSG00000112803, Gm48215, Tspyl4, Fyn, Cep57l1, Sesn1, 9030612E09Rik, Gm47392, Ascc3, Ddit4, Pcbd1, Aifm2, Ado, Mrln, Ube2d1, Midn, Klf16, ENSMUSG00000090230, Mir1191b, Zfp938, Hcfc2, Chst11, Nuak1, Gm47962,
Prdm4, 1700113H08Rik, Mir7688, Tmcc3, E2f7, Osbpl8, Nap1l1, Dyrk2, Tbc1d30, Ppm1h, Mir8104, Mon2, Gm30539, Cdk4, Mbd6, ENSMUSG00000092593, Naca, Smarcc2, Esyt1, Gm29585, Cd63, ENSMUSG00000087111, Xbp1, Gck, H2az2,
Spred2, Sertad2, Usp34, ENSMUSG00000087474, ENSMUSG00000085772, Pank3, Sowaha, ENSMUSG00000054450, Lyrm7, Gpx3, Rai1, Rnf112, Mapk7, Borcs6, ENSMUSG00000072809, Rnf227, Dnah2, Mir3971, Rph3al, Nxn, Nufip2, Tlcd1, Mir7653, Rab34, Bcas3os2,
Med13, Rsad1, Nfe2l1, Arhgap23, Krtap1-3, Krtap9-21, Krtap16-1, Vat1, Dusp3, Cfap97d1, Gm11585, Prr29, Snord104, Gm22711, ENSMUSG00000105884, Amz2, Kif19a, Btbd17, Grb2, Smim5, H3f3b, Aanat, Sec14l1, Tmc6, Birc5,
Cyth1, Gm11752, Fasn, Fn3k, Asxl2, 1110002L01Rik, Dtnbos, 5033421B08Rik, Klf11, Mboat2, 2900060N12Rik, Hdac9, Arl4a, Arl4aos, Vcpkmt, Gm48653, Tmem229b, Gstz1, Pomt2, Gm10432, Mir667, Gm9661, Gm48248, Gm15996, Mir6940,
Lyst, Gng4, Gm47882, H4c6, Acot13, Tdp2, D130043K22Rik, Mrs2, Wrnip1, Cdyl, Gm47734, Gcnt2, Smim13, 4931429P17Rik, Naa35, Dapk1, Cdk20, ENSMUSG00000113696, Clptm1l, Wdr41, F2rl1, Rps18-ps4, Mast4, Gm31452, Map3k1,
ENSMUSG00000085204, Thrb, Vdac2, A430057M04Rik, Comtd1, Kcnma1, 4930572O13Rik, Sema3g, Styx, Fermt2, Ear-ps4, Tox4, Rab2b, ENSMUSG00000093452, Carmil3, Cpap, Zmym2, Micu2, ENSMUSG00000097303, Mtmr6, Dleu2, ENSMUSG00000097997, ENSMUSG00000098626, Kif13b, Gm48998,
ENSMUSG00000115821, Abcc4, Gm22379, ENSMUSG00000115146, Ggact, 4930594M22Rik, ENSMUSG00000115441, Myo10, Zfp622, Laptm4b, Gm23754, Ncald, Azin1, Gm49077, Gm24041, ENSMUSG00000116498, ENSMUSG00000091412, Ly6e, Mafa, Gfus, Gm35933, Rbfox2, Eif3d, C1qtnf6, ENSMUSG00000116287,
Dnal4, Tef, Xrcc6, Desi1, Ccdc134, Septin3, Cyb5r3, 5031439G07Rik, Cdpf1, Chkb, ENSMUSG00000079242, Gm44502, ENSMUSG00000095169, Wnt10b, 4930578M01Rik, Nckap5l, AU021063, Zfp740, Pcbp2, ENSMUSG00000005983, Ift38, ENSMUSG00000103481, Tfap4, Cdip1, Carhsp1,
Snn, Gspt1, Mir1945, Ntan1, ENSMUSG00000099314, Fgd4, Rimbp3, Slc7a4, Vwa5b2, Gm49748, Fyttd1, Kalrn, 4932412D23Rik, Atg3, Slc35a5, Alcam, Zfp654, Cggbp1, Gm18021, Gm32624, Gm49907, A230009B12Rik, Zfp51, Gm49691, Zfp948,
Zfp983, ENSMUSG00000117070, Zfp945, Pkd1, Mrps34, Eme2, Percc1, Baiap3, Wfikkn1, ENSMUSG00000117592, Slc37a1, ENSMUSG00000118295, Pknox1, ENSMUSG00000093323, Gm41584, Mir6976, AI661453, Cimip3, Dpp9, Micos13, Twsg1, Ypel5, ENSMUSG00000090168, Fam98a, Ttc7,
4833418N02Rik, Calm2, Map3k8, 4833419F23Rik, Gm50096, Kif5b, ENSMUSG00000117519, Esco1, Riok3, Rmc1, Nol4, Mapre2, ENSMUSG00000086287, Lrrtm2, Tcerg1, Kcnn2, Gramd2b, Rps14, Arhgef37, Gm50354, Gm50353, Nedd4l, ENSMUSG00000114210, Tcf4, Poli,
Mbd2, Cxxc1, ENSMUSG00000087838, Hsbp1l1, Pcx, Top6bl, Mus81, Vps51, Ppp2r5b, Osbp, Zng1, Vldlr, Atad1, Exoc6, Cpn1, Ldb1, Gm50339, Gm50436, Ins1, 1700054A03Rik, Dclre1c, Frmd4a, Optn, Gm37975, Dnajc1,
Yme1l1, Mastl, Cimip2a, Ubac1, Med27, Sptan1, Plpp7, Fpgs, Gsn, Gpd2, ENSMUSG00000054181, Cobll1, ENSMUSG00000086881, ENSMUSG00000109667, G6pc2, Neurod1, Dnajc10, Serping1, Dgkz, Slc12a6, ENSMUSG00000096764, Fmn1, Cdin1, Gm13977, Vps18,
Chac1, Pdia3, Catsper2, Ctdspl2, Galk2, Kcnip3, Gpcpd1, Kif16b, Kat14, Pet117, Pofut1, Plagl2, ENSMUSG00000079001, Mapre1, E2f1, Gss, ENSMUSG00000085010, Rbm39, 4933416E03Rik, Gm14223, Zhx3, ENSMUSG00000053353, Ttpal, ENSMUSG00000088226, Pcif1,
Adnp, Zfp217, Rab22a, Ppp4r1l-ps, Ppp1r3d, Fam217b, Ppdpf, Gmeb2, Myt1, Tpd52, Actrt3, Abhd18, 6430590A07Rik, Gm30074, ENSMUSG00000106270, Nbea, Serpini1, Pdcd10, Etfdh, 4930579G24Rik, Tmem131l, ENSMUSG00000074513, Adar, Rorc, Celf3,
Pi4kb, ENSMUSG00000085956, Psmd4, Pip5k1a, Arnt, Golph3l, Gm42671, Lix1l, Bcl9, A230001M10Rik, Magi3, Inka2, ENSMUSG00000104835, A630076J17Rik, Gm12524, Gm43099, Cfap276, Elapor1, Wdr47, Cnn3, A530020G20Rik, Gar1, Gm43116, ENSMUSG00000106130, Ube2d3,
4930539J05Rik, Ttll7, Erich3, ENSMUSG00000086708, Chd7, Cfap418, ENSMUSG00000080359, Gm11819, Ufl1, Il11ra1, Gne, ENSMUSG00000085876, Coro2a, Erp44, Invs, Klf4, Lpar1, Hsdl2, Snx30, Rgs3, Kif12, Caap1, 4933424M12Rik, Cmpk1, Gm24045,
Tmem69, Gpbp1l1, Urod, Hectd3, Or10ak8, Eva1b, Ago1, Zmym4, Zcchc17, Snrnp40, ENSMUSG00000083368, Wasf2, Hmgn2, Gm15979, C1qa, Pink1, ENSMUSG00000098364, Camk2n1, Pla2g2c, Ubxn10, Pex10, Ccnl2, ENSMUSG00000106269, Tmub1, ENSMUSG00000105858,
Insig1, Gm26608, Slc5a6, Atraid, Tnip2, Nop14, Grk4, Mir7689, Gm42507, Gm40318, Wfs1, Ccdc149, Smim14, Gm43552, ENSMUSG00000107195, Usp46, ENSMUSG00000107061, Cenpc1, Uba6, Ythdc1, Parm1, Rchy1, Thap6, ENSMUSG00000088949, Shroom3,
Gm2861, Prdm8, Zfp605, Gm43118, Crybb1, Gm43353, Mir7229, Gm42797, Cabp1, ENSMUSG00000081282, ENSMUSG00000098072, Tmem120b, Mir7032, Cdk2ap1, ENSMUSG00000104932, ENSMUSG00000060419, Castor2, Gm15627, Mir7228, Baz1b, Ift22, Cops6, ENSMUSG00000106127, Tmem184a, ENSMUSG00000084934,
Bhlha15, Tecpr1, Gm43267, Lnx2, Polr1d, Pdx1, Tex26, Wdr95, ENSMUSG00000106692, Stard13, ENSMUSG00000097321, Hepacam2, Asb4, Umad1, Ica1, Foxp2, Gm36406, Impdh1, Atp6v1f, Akr1b1, Akr1b10, Mrps33, Gm43881, Zfp282, Scrn1,
Herc6, Herc3, Gadd45a, E230016M11Rik, Tet3, B230319C09Rik, A430078I02Rik, 1600020E01Rik, Snrnp27, Gm44418, Ruvbl1, Abtb1, Mcm2, ENSMUSG00000108574, Ppp4r2, Lmcd1, Gm44167, Cacna1c, Dcp1b, Ptpn6, Iffo1, 4930417O13Rik, Itfg2, Mansc1, Atf7ip,
Gm44140, ENSMUSG00000107734, Iapp, 5330439B14Rik, Tmtc1, Rdh13, Kptn, Dact3, 9330104G04Rik, Pnma8b, Pnma8a, Psg16, Dmwd, Dmpk, Six5, Clasrp, Zfp111, Zfp108, ENSMUSG00000118444, ENSMUSG00000118477, Megf8, Numbl, ENSMUSG00000084974, Sertad3, Akt2,
Zfp607b, Supt5, Zfp82, 1700020L13Rik, Wdr62, ENSMUSG00000109467, Nphs1, Kirrel2, Kmt2b, Mir3569, Gm29439, Lsr, Fam187b, Gm38285, Ptov1, Bcat2, ENSMUSG00000003271, Cyth2, Gm45444, Odad1, Gm45486, Rps12l1, Mir344g, A330076H08Rik, ENSMUSG00000087989,
Klf13, 1810008I18Rik, Asb7, Lins1, Gm44888, Rccd1, Gm15880, ENSMUSG00000108861, Fzd4, Capn5, Tsku, Map6, Chrdl2, Pgm2l1, Gm34821, Fam168a, Arap1, Inppl1, Xntrpc, Rnf121, Xndc1, Apbb1, Tead1, Ldaf1, ENSMUSG00000109445,
Scnn1g, Gga2, Sbk1, Gm44855, Ypel3, ENSMUSG00000055323, Sephs2, Gm44729, Prss36, Or13a26, Mir210, Tmem80, Deaf1, Eps8l2, Ins2, Mrgpre, Stxbp2, Arhgef7, Adprhl1, Golga7, Gm45412, Tcim, ENSMUSG00000110351, Rab11fip1, Gm26150,
ENSMUSG00000085672, Pcm1, Sorbs2, Lrp2bp, Cfap97, Casp3, Primpol, Gm45577, Clcn3, ENSMUSG00000045746, Ints10, Gm25661, Zfp963, Crtc1, Kxd1, ENSMUSG00000080058, Abhd8, Mrpl34, B3gnt3, Zfp882, Tpm4, Cib3, Gm11034, Hmox1, Inpp4b,
Elmod2, Gm45823, Dnajb1, Pkn1, Cacna1a, Trir, Lonp2, Cyld, Chd9, ENSMUSG00000110710, Gm15889, Herpud1, Cmtm4, B3gnt9, Zdhhc1, Nutf2, ENSMUSG00000110586, Pla2g15, Nob1, Marveld3, Cmtr2, Gabarapl2, 4933408N05Rik, Cmip, Mlycd,
Cotl1, Gm26971, ENSMUSG00000097702, Mthfsd, Fbxo31, Map1lc3b, Mvd, Cbfa2t3, Capn9, ENSMUSG00000110498, Zfp846, Smarca4, Elof1, Tbrg1, Oaf, Mpzl3, Gm48840, Tmprss4, ENSMUSG00000094893, Usp28, Dixdc1, Poglut3, 4930550C14Rik, Csk, Rps11-ps1,
Cln6, Clpx, Ubap1l, Spg21, Fbxl22, M5C1000I18Rik, C2cd4b, Gm28195, Gm47169, Rora, Gm47233, Ccpg1, Pierce2, Gm37871, ENSMUSG00000065037, C920006O11Rik, Slc17a5, Snx14, Tmed3, Mir6386, ENSMUSG00000104167, Gm18914, Gm47199, Pccb, Ky,
Pcbp4, Gm28959, Plxnb1, 5830454E08Rik, Nktr, Zbtb47, ENSMUSG00000097820, Gm47113, Gm14541, Nono, Uprt, Hmgn5, ENSMUSG00000084645, Sh3kbp1, ENSMUSG00000088709, Gm37329, Xkr4, Mrpl15, Lypla1, Gm37988, Atp6v1h, Rb1cc1, ENSMUSG00000090031, Pcmtd1, ENSMUSG00000097797,
Gm7470, Rrs1, Mybl1, Vcpip1, Gm39590, Snhg6, Cops5, Arfgef1, A830018L16Rik, Sulf1, Slco5a1, Gm29283, Ncoa2, Tram1, Gm36947, Eya1, Trpa1, Kcnb2, Terf1, Eloc, D030040B21Rik, Tmem70, 6720483E21Rik, Efhc1, B3gat2,
Smap1, Fam135a, Gm37580, Gm26607, Phf3, Ptp4a1, Gm28624, Prim2, 1700001G17Rik, Bag2, Zfp451, Arhgef4, Smim39, Fam168b, Hs6st1, Uggt1, Arid5a, Cnnm3, Cox5b, Actr1b, Gm33533, Tmem131, Inpp4a, ENSMUSG00000102231, Mgat4a,
Mrpl30, Mitd1, Eif5b, Txndc9, Gm16152, ENSMUSG00000102984, Rnf149, ENSMUSG00000097083, Il1r1, Mrps9, Gpr45, ENSMUSG00000041878, Fhl2, Uxs1, Tpp2, Bivm, Wdr75, Gm18303, Slc40a1, Dnah7b, Tmeff2, ENSMUSG00000092906, Nabp1, Gm29453, Myo1b,
Gm31812, Stat1, Mfsd6, Inpp1, Ormdl1, Pms1, Gm28778, Asnsd1, Gm28551, Asdurf, Stk17b, Hecw2, Gtf3c3, Pgap1, Ankrd44, Sf3b1, Mob4, Mars2, Plcl1, ENSMUSG00000100309, 1700066M21Rik, 4930558J18Rik, Maip1, Tyw5, Aox1,
Bzw1, Ndufb3, Hycc2, Gm20257, Stradb, Trak2, Nop58, Bmpr2, Nbeal1, Cyp20a1, Abi2, Raph1, ENSMUSG00000102549, ENSMUSG00000089546, Pard3b, Ino80d, Ino80dos, 1700039I01Rik, Zdbf2, ENSMUSG00000087561, ENSMUSG00000092705, Fastkd2, Mdh1b, 4933402D24Rik, Mir6899,
Creb1, ENSMUSG00000102140, Fzd5, Plekhm3, Pikfyve, Idh1, Map2, Unc80, Rpe, Acadl, Lancl1, Bard1, 4933417E11Rik, Mreg, ENSMUSG00000094050, Gpbar1, Aamp, Pnkd, Tmbim1, Ctdsp1, Cnot9, Usp37, Cdk5r2, Fev, Cryba2,
Mir375, Cnppd1, Retreg2, Zfand2b, Ankzf1, Atg9a, Glb1l, Stk16, Dnajb2, Resp18, Speg, Gmppa, Chpf, Tmem198, Slc4a3, Gm28387, Farsb, ENSMUSG00000099364, Acsl3, Utp14b, Wdfy1, ENSMUSG00000104497, Mrpl44, Irs1, Rhbdd1,
ENSMUSG00000096779, Mff, ENSMUSG00000097564, Agfg1, ENSMUSG00000093782, Sphkap, Mir5126, Dner, Trip12, Fbxo36, Cab39, 4933407L21Rik, Spata3, Armc9, B3gnt7, Gm28626, Eif4e2, Atg16l1, Dgkd, Gm19582, Dnajb3, Hjurp, Spp2, Arl4c, 1700067G17Rik,
Sh3bp4, Agap1, Rab17, Gm28199, Lrrfip1, Scly, Espnl, Gm17090, Erfe, Ilkap, Hes6, Gm28381, Gm19085, Ift54, Asb1, Ndufa10, Capn10, Crocc2, Mterf4, Gm28535, Pask, Ppp1r7, Ano7, Farp2, Thap4,
Atg4b, Dtymk, Ing5, D2hgdh, Fam174a, Slco4c1, Panct2, Gin1, Ppip5k2, Pam, B230216N24Rik, Rnf152, Gm17634, Relch, Pign, Tnfrsf11a, Vps4b, ENSMUSG00000100457, Dsel, Tsn, Gm28466, Tfcp2l1, Ralb, Gm27184, Tmem185b,
Epb41l5, Ptpn4, Dbi, 3110009E18Rik, Gm29359, Htr5b, Ddx18, Dpp10, Actr3, Slc35f5, Nckap5, Mgat5, Tmem163, Ccnt2, 2900009J06Rik, ENSMUSG00000099760, Dars1, Gm37278, Cd55, ENSMUSG00000085526, Pfkfb2, Gm29427, Yod1, Eif2d, Rassf5,
Gm37954, Elk4, Klhdc8a, Dstyk, Rbbp5, 6030442K20Rik, Nfasc, Pik3c2b, Plekha6, Gm28040, Golt1a, Kiss1, Etnk2, Sox13, Adipor1, Klhl12, Gm37935, Syt2, Ube2t, Elf3, Ipo9, Nav1, Csrp1, Tmem9, Gm37759,
Camsap2, Nek7, ENSMUSG00000099808, Cdc73, Glrx2, Uchl5, Ro60, Gm29170, Rgs13, Tpr, Odr4, Ivns1abp, ENSMUSG00000100954, Rnf2, Niban1, Tsen15, Smg7, Shcbp1l, Rgs16, Glul, Teddm2, Mir8114, A830008E24Rik, Gm9530, Ier5,
Stx6, BC034090, Acbd6, Tor1aip2, Soat1, Abl2, Tor3a, Angptl1, Gm28693, ENSMUSG00000049881, Rasal2, Cryzl2, Sec16b, Gm37861, Pappa2, Cop1, Mrps14, Rabgap1l, Rc3h1, Zbtb37, Gas5, Gm26224, Gm22357, Gm22489, Gm37634,
Prdx6, Pigc, Gm38304, Vamp4, Prrc2c, Scyl3, Gm16587, Slc19a2, Ccdc181, Atp1b1, Gm32569, 4930568G15Rik, Tiprl, Mpc2, Dcaf6, Creg1, Pou2f1, Gm26665, Tada1, ENSMUSG00000103400, Pogk, Uck2, ENSMUSG00000102909, Tmco1, Aldh9a1,
Mgst3, Pbx1, Nuf2, Hsd17b7, 3110045C21Rik, Uap1, Gm37748, Uhmk1, 4930500M09Rik, Olfml2b, Atf6, ENSMUSG00000053925, Dusp12, Gm26620, Ndufs2, Usp21, Pfdn2, Nit1, Usf1, Alyref2, ENSMUSG00000091993, ENSMUSG00000094668, Vangl2, Dcaf8, Pea15a,
Igsf8, Pigm, Tagln2, Dusp23, Crp, Fmn2, Rgs7, Opn3, Chml, Pld5, Gm36992, Gm38104, Cep170, ENSMUSG00000093132, Akt3, Zbtb18, Desi2, Tfb2m, Cnst, Sccpdh, Cdc42bpa, Stum, Parp1, Lin9, Acbd3,
Gm38293, Sde2, Tmem63a, Ephx1, Gm37406, Wdr26, Lbr, Srp9, Ccdc185, Susd4, Gm37542, ENSMUSG00000094807, Mia3, Gm38332, Gm38108, Gm37223, Mir1981, Mtarc2, Iars2, Gm37785, Rrp15, ENSMUSG00000097784, Gm37929, Ush2a, Kcnk2,
Ptpn14, Gm28172, Prox1, Rps6kc1, Angel2, Vash2, Flvcr1, ENSMUSG00000097845, Spata45, Tatdn3, Nsl1, Atf3, Nenf, Pacc1, Ints7, Dtl, Lpgat1, Slc30a1, 1700034H15Rik, ENSMUSG00000097416, Traf5, Gm26879, Rcor3, Gm10516, Gm37055,
Kcnh1, A730013G03Rik, Sertad4, Irf6, A130010J15Rik, Camk1g, Plxna2, Gm16897, Cr1l, Gm6667, Iyd, Mthfd1l, Akap12, Rmnd1, Dcph1, Mtrf1l, Rgs17, Ipcef1, Cnksr3, Ulbp1, Lrp11, Pcmt1, Ginm1, B430219N15Rik, Ppil4,
Tab2, Sash1, Samd5, Shprh, Fbxo30, ENSMUSG00000097007, Utrn, B230208H11Rik, Sf3b5, Phactr2, Fuca2, Adat2, Pex3, Aig1, Hivep2, ENSMUSG00000019865, Vta1, Gm40604, Heca, Reps1, Nhsl1, Arfgef3, Gm32926, Perp, Tnfaip3,
Olig3, Ifngr1, Map3k5, ENSMUSG00000111447, Mtfr2, Ahi1, Gm26577, Myb, Gm48386, Slc2a12, Tbpl1, LOC139637970, Rps12, Gm23130, Taar6, Stx7, Akap7, Epb41l2, Gm9767, Tmem200a, Ptprk, Echdc1, ENSMUSG00000110830, Gm47483, Rnf146,
Gm30698, Cenpw, Trmt11, Hint3, Ncoa7, Hddc2, Tpd52l1, Rnf217, Nkain2, Rwdd1, Gm48045, Tspyl1, Nt5dc1, Frk, Hs3st5, ENSMUSG00000046463, Tube1, Fam229b, Ccn6, Gm16364, Traf3ip2, Slc60a2b, ENSMUSG00000097890, Mfsd4b3-ps, Gm48839,
Slc60a2a, Slc16a10, Rpf2, Amd1, Cdk19, ENSMUSG00000089186, Wasf1, Cdc40, Fig4, Ak9, Zbtb24, Smpd2, Ppil6, Cd164, ENSMUSG00000090708, Ccdc162, Armc2, 1700016J18Rik, Afg1l, Snx3, Ostm1, Sec63, Gm26464, Scml4, Sobp,
Pdss2, Bend3, ENSMUSG00000111368, Qrsl1, Rtn4ip1, Crybg1, ENSMUSG00000075162, Prdm1, Prep, Hace1, Gm35430, Grik2, Gm48123, Rfx6, Gm18513, Gopc, Gm47580, Nus1, Slc35f1, Asf1a, Mcm9, Man1a, Gm16998, Tbc1d32, Hsf2,
4930467K11Rik, Pkib, Smpdl3a, Lims1, Ranbp2, Ccdc138, P4ha1, Mcu, ENSMUSG00000071280, Dnajb12, Anapc16, Ascc1, Psap, Vsir, Gm36750, Sgpl1, Pald1, Lrrc20, D830039M14Rik, ENSMUSG00000112058, Ppa1, Sar1a, ENSMUSG00000112581, Tysnd1, Tspan15,
Kifbp, ENSMUSG00000105203, Stox1, Ccar1, Slc25a16, Dna2, Rufy2, Hnrnph3, Pbld2, Herc4, ENSMUSG00000045391, Sirt1, Dnajc12, Ctnna3, Gm31763, Jmjd1c, Nrbf2, Egr2, Rtkn2, Arid5b, Gm47078, Ank3, ENSMUSG00000052426, ENSMUSG00000037747, Bicc1,
Tfam, Cisd1, Pcdh15, Gnaz, Rsph14, Rab36, Bcr, Specc1l, Adora2a, Snrpd3, Gucd1, Ggt5, Susd2, Cabin1, Ddt, Gstt2, Mif, Derl3, Chchd10, Zfp280b, Prmt2, 2610028H24Rik, Mcm3ap, Ybey, Lss,
Slc19a1, Pofut2, Gm10941, Pttg1ip, Ube2g2, Cfap410, Pfkl, Icosl, Trappc10, Cstb, Gm47015, Plpp2, Mier2, C2cd4c, Cdc34, Fgf22, Rnf126, Ptbp1, E130317F20Rik, Med16, ENSMUSG00000095023, Tmem259, Abca7, Sbno2, Stk11,
Cbarp, Atp5f1d, Dazap1, Apc2, 2310011J03Rik, Pcsk4, Reep6, Plk5, Mex3d, Mbd3, Tcf3, Abhd17a, Gm29093, Adat3, Scamp4, Csnk1g2, Mknk2, Mob3a, Izumo4, Sf3a2, Plekhj1, Lmnb2, Gng7, Map2k2, Zbtb7a,
Eef2, Dapk3, ENSMUSG00000053603, Matk, Pip5k1c, Hmg20b, Fzr1, Smim44, Nfic, Celf5, Ncln, Gna11, Tle5, Tle2, Gm15917, Zfp873, AU041133, ENSMUSG00000112110, Tdg, 1700028I16Rik, Txnrd1, Eid3, Aldh1l2, Washc4, 1500009L16Rik,
Ckap4, Polr3b, ENSMUSG00000097309, Ric8b, Fhl4, Tmem263, Mterf2, Ascl4, ENSMUSG00000112613, Rtcb, Fbxo7, ENSMUSG00000097692, Gm19989, Hsp90b1, Ttc41, ENSMUSG00000092686, ENSMUSG00000054027, Gnptab, Mybpc1, Arl1, Gm4925, Gas2l3, Scyl2, 1500026H17Rik, Ikbip,
Apaf1, Tmpo, Nedd1, Cfap54, Cdk17, Lta4h, Amdhd1, Ccdc38, Nr2c1, Ndufa12, Gm16155, Cep83, Cep83os, Plxnc1, Gm48880, 2310039L15Rik, Socs2, 5730420D15Rik, Nudt4, ENSMUSG00000112439, Eea1, Gm48427, Btg1, Gm48507, Gm34297,
Gm34574, Dusp6, Cep290, Tmtc3, Tmtc2, Ccdc59, Mettl25, Ppp1r12a, Pawr, Gm36283, Nav3, Zdhhc17, Bbs10, Gm20758, Kcnc2, Atxn7l3b, ENSMUSG00000097185, Tbc1d15, Thap2, Zfc3h1, Ptprr, Cnot2, Gm31593, Rab3ip, ENSMUSG00000112627,
Best3, Cpsf6, Gm48903, ENSMUSG00000112796, Gm32235, Gm32365, Cpm, Mdm2, Gm37852, Gm4065, Gm47480, Helb, Gm47009, Lemd3, Wif1, Gm10741, ENSMUSG00000112871, Gm48435, Rassf3, ENSMUSG00000111926, Tbk1, Xpot, Kics2, Srgap1, Rxylt1,
Mirlet7i, ENSMUSG00000112237, Usp15, ENSMUSG00000099088, Gm4129, Gm22958, Atp23, Tsfm, Mettl1, Eef1akmt3, Marchf9, Pip4k2c, Dctn2, Gli1, Shmt2, Lrp1, Gm48815, Nab2, ENSMUSG00000040195, ENSMUSG00000087163, Ptges3, Atp5f1b, Snord59a, ENSMUSG00000111947, Baz2a,
Spryd4, Timeless, Stat2, Pan2, Cnpy2, Cs, Gm23182, Coq10a, Nabp2, Mir8105, Myl6, Myl6b, Zc3h10, Rpl41, Pa2g4, Erbb3, Gm47540, Rps26, Rab5b, Cdk2, Dnajc14, Bloc1s1, Gm31793, Patz1, Limk2,
Rnf185, 8430429K09Rik, Selenom, Osbp2, Slc35e4, Pes1, Gal3st1, Mtfp1, Sf3a1, Ccdc157, Tbc1d10a, Mtmr3, Thoc5, Nefh, Ap1b1, Gas2l1, Ewsr1, Rhbdd3, Gm11963, Mrps24, Urgcp, Dbnl, Polm, Ykt6, Camk2b,
Ogdh, Zmiz2, Snora9, Snhg15, Hus1, Gm11992, Sun3, Upp1, Fignl1, 1700042O10Rik, Ddc, Sec61g, Egfr, Fbxo48, Eldr, Plek, Ppp3r1, Pno1, Dnaaf10, C1d, Etaa1, ENSMUSG00000086468, Rab1a, Cep68, Slc1a4,
Aftph, Lgalsl, Gm12037, Peli1, Vps54, Ugp2, Gm12043, Wdpcp, Mdh1, Otx1, Tmem17, B3gnt2, Commd1, Commd1b, Cct4, Xpo1, Ahsa2, 1700030C12Rik, Gm47279, Sanbr, Pus10, Pex13, Rel, Papolg, ENSMUSG00000084769,
ENSMUSG00000085167, Ppp4r3b, ENSMUSG00000086725, Cfap36, Rps27a, Clhc1, Rtn4, Eml6, Sptbn1, Gm8098, Cimip6, Acyp2, Psme4, Asb3, Gpr75, Erlec1, Bod1, Gm38061, Nsg2, Snrnp25, Ubtd2, Fbxw11, Npm1, Ranbp17, Kcnmb1,
Spdl1, Rars1, Wwc1, Mat2b, Slu7, Pwwp2a, Ublcp1, Lsm11, Med7, Rack1, Gm25296, Trim41, Zfp62, Cnot6, Mapk9, Rasgef1c, Tbc1d9b, Gm12195, Mgat4b, Gm26542, Canx, Hnrnph1, Rufy1, Zfp354b, Clk4,
Msantd5l, Phykpl, Rmnd5b, N4bp3, D930048N14Rik, Trappc2b, Sec24a, Sar1b, Jade2, Xtbd1, Ube2b, Gm12204, Cdkl3, Ppp2ca, ENSMUSG00000093006, Skp1, Vdac1, Aff4, ENSMUSG00000049427, Rad50, Mir7671, Irf1, Cdc42se2, Hint1, Tnip1,
Anxa6, Ccdc69, Gm2a, Slc36a1, G3bp1, Mfap3, Fam114a2, Galnt10, Sap30l, 2010001A14Rik, Larp1, Cnot8, Gm12246, Gemin5, Mrpl22, Zfp692, Zfp672, ENSMUSG00000087347, Cfap144, 2810021J22Rik, Rnf187, H2bc27, Trim11, 2310058D17Rik, Iba57,
Guk1, Mrpl55, 2610507I01Rik, 2310033P09Rik, ENSMUSG00000072898, Arf1, Mprip, Flcn, ENSMUSG00000087249, Nt5m, Med9, Med9os, Pemt, ENSMUSG00000098502, Gm12265, Drg2, Mief2, Mir5100, Natd1, Map2k3, Map2k3os, B9d1, ENSMUSG00000060808, Epn2, Slc5a10,
Adora2b, Pigl, Ubb, ENSMUSG00000087120, Trpv2, ENSMUSG00000077457, ENSMUSG00000085762, Pmp22, Hs3st3b1, Cox10, ENSMUSG00000087497, Mir744, Zkscan6, Dnah9, Gm12296, ENSMUSG00000085926, Adprm, Sco1, Stx8, Cfap52, Mfsd6l, Pfas, Per1, Aloxe3, Atp1b2,
Cd68, Senp3, Tnfsf13os, Nlgn2, Tmem256, Gps2, Eif5a, Ybx2, Ctdnep1, ENSMUSG00000105100, Gabarap, Dvl2, Dlg4, Slc16a11, Bcl6b, Bacc1, Pelp1, Med11, Slc25a11, Rnf167, Pfn1, Camta2, Zfp3, Rpain, Nup88,
C1qbp, Dhx33, Med31, 4930563E22Rik, Ube2g1, Zzef1, Cyb5d2, Atp2a3, Camkk1, 4732414G09Rik, Ncbp3, Haspin, Tax1bp3, Emc6, Ctns, Shpk, Cluh, Pafah1b1, Mettl16, Mnt, Hic1, Rtn4rl1, Rpa1, Smyd4, Prpf8,
Rilp, Myo1c, Crk, Ywhae, Rflnb, Tlcd3a, Glod4, Mrm3, Timm22, Gosr1, Ssh2, Git1, Myo18a, Sez6, Phf12, Dhrs13, Dhrs13os, Flot2, Eral1, Fam222b, Supt6, Sdf2, Spag5, Aldoc, Pigs,
Unc119, Slc46a1, Sarm1, Poldip2, Vma12, Ift20, Tnfaip1, Nlk, Ccnq, Lyrm9, Wsb1, Nf1, ENSMUSG00000084969, Utp6, Crlf3, Atad5, Tefm, Rnf135, Rhot1, 5730455P16Rik, Myo1d, Tmem98, Cct6b, Zfp830, Rffl,
Rad51d, Fndc8, ENSMUSG00000083161, Slfnlnc, Pex12, Ap2b1, Heatr6, Hnf1b, Ddx52, Synrg, Tada2a, Dhrs11, 4930502E09Rik, Ggnbp2, Myo19, Pigw, Znhit3, Usp32, Chct1, Bcas3, Vmp1, Ptrh2, Cltc, Ypel2, Gdpd1,
Gm11479, Smg8, Ska2, Prr11, Trim37, Gm11491, ENSMUSG00000098641, ENSMUSG00000104896, Mtmr4, Supt4a, Mks1, Dynll2, Srsf1, Gm11508, Vezf1, ENSMUSG00000018378, Mrps23, Akap1, Scpep1, Coil, Trim25, Dgke, Mmd, Hlf, Cox11,
Stxbp4, Ca10, Nme2, Nme1, Nme1-nme2, Spag9, B230206L02Rik, Wfikkn2, Ankrd40, Cacna1g, Lrrc59, Mrpl27, Eme1, Ppp1r9b, Pdk2, Itga3, Fam117a, Spop, Nxph3, Phb1, Zfp652, Zfp652os, ENSMUSG00000085578, 4833417C18Rik, Ube2z,
Copz2, Mir152, Cdk5rap3, D030028A08Rik, Osbpl7, Gm11574, Kpnb1, Npepps, Gm11592, Gpr179, Srcin1, Epop, Cwc25, Lasp1, Fbxl20, Cdk12, Stard3, 1700003D09Rik, Pgap3, Mien1, Grb7, Zpbp2, Ormdl3, Gsdma2, Gsdma,
Psmd3, ENSMUSG00000085955, Nr1d1, Msl1, Gm12359, Casc3, Cdc6, Rara, Gjd3, Top2a, Smarce1, Krtap4-7, Krtap4-25, Krtap4-26, Krtap4-16, Krtap9-20, Eif1, Gast, Hap1, Jup, P3h4, Klhl10, Nt5c3b, Klhl11, Acly,
Odad4, Dnajc7, Nkiras2, Kat2a, Rab5c, Ghdc, Stat5b, Stat5a, Stat3, Atp6v0a1, Mlx, Psmc3ip, Retreg3, Tubg1, Tubg2, Plekhh3, Cntnap1, Ccr10, Wnk4, Becn1, Psme3, Aarsd1, Rpl27, Rnd2, Nbr1,
Brca1, ENSMUSG00000064702, Arl4d, Dhx8, Etv4, Mpp2, Lsm12, G6pc3, Hrob, Atxn7l3, Ubtf, Bloodlinc, ENSMUSG00000086283, Ccdc43, Kif18b, Nmt1, Spata32, Plekhm1, Rprml, Nsf, Crhr1, Mapt, Kansl1, Tlk2, ENSMUSG00000099681,
Mrc2, Tanc2, Gm9910, Cyb561, Ace, Kcnh6, Dcaf7, Ddx42, Ccdc47, Ftsj3, Psmc5, Tcam1, Ern1, Tex2, Polg2, Smurf2, ENSMUSG00000099125, Kpna2, Bptf, Axin2, Rgs9, Gna13, Gm11696, Arsg, Slc16a6,
Wipi1, ENSMUSG00000086733, Prkar1a, Abca5, Kcnj2, ENSMUSG00000078251, Sstr2, Cog1, Mtnap1, Vcf1, Cdc42ep4, Rpl38, Dnai2, Gprc5c, Rab37, Nherf1, Nat9, Slc38a12, Fads6, Otop3, Hid1, Armc7, Mif4gd, Tmem94, Tsen54,
Caskin2, Llgl2, Myo15b, Erln, Srp68, Rnf157, Ubald2, Prpsap1, Ube2o, Rhbdf2, Mxra7, Mfsd11, Srsf2, Snhg20, ENSMUSG00000088529, Mir6516, Septin9, ENSMUSG00000054418, Syngr2, Gm20708, Socs3, Pgs1, Usp36, Cep295nl, Timp2,
Lgals3bp, Cant1, C1qtnf1, Engase, Rbfox3, Cbx2, Cbx8, Ccdc40, Tbc1d16, Gaa, Eif4a3, Mir1932, Nptx1, Gm11762, Rptoros, Chmp6, Baiap2, Gm11767, Aatk, Cep131, Tepsin, Ndufaf8, Slc38a10, ENSMUSG00000085636, Bahcc1,
Faap100, Nploc4, Oxld1, Ccdc137, Hgs, Arl16, Slc25a10, ENSMUSG00000086929, Mcrip1, Arhgdia, ENSMUSG00000102881, Mafg, Pycr1, Aspscr1, Rac3, Dus1l, Csnk1d, Ogfod3, Hexd, Wdr45b, Rab40b, Fn3krp, Rab10os, Kif3c, Dtnb,
Dnmt3a, Ncoa1, Gm31938, Itsn2, Gm3625, Sf3b6, Atad2b, Klhl29, Ldah, ENSMUSG00000112694, Hs1bp3, ENSMUSG00000111889, Rhob, Pum2, Wdr35, Ttc32, Rdh14, ENSMUSG00000103287, Rad51ap2, Gm6867, Mycn, Nbas, Gm49374, Lratd1, Trib2,
ENSMUSG00000097580, Gm48558, Lpin1, E2f6, Rock2, Slc66a3, Pdia6, Odc1, Hpcal1, 1700030C10Rik, Asap2, ENSMUSG00000118655, Cpsf3, ENSMUSG00000062352, Iah1, Adam17, Gm49586, Grhl1, Rrm2, Gm26211, Gm48897, Gm47733, Cmpk2, Adi1, Trappc12,
Eipr1, Myt1l, Pxdn, Tmem18, Lamb1, Dld, Ccdc71l, Nampt, Sypl1, 4933406C10Rik, Cdhr3, Atxn7l1, F730043M19Rik, Gm47506, Polr1f, Snx13, Tspan13, Crppa, ENSMUSG00000091007, Mir5099, Meox2, Dgkb, Etv1, Gm34809, Lsmem1,
Gm17056, Ifrd1, Gm7008, Mir1938, Dock4, Zfp277, Immp2l, Dnajb9, Mir5627, Pnpla8, Gm47096, Stxbp6, Nova1, G2e3, Scfd1, Strn3, Ap4s1, Hectd1, Heatr5a, Nubpl, Gm47431, Arhgap5, ENSMUSG00000064663, 1700031P21Rik, Npas3,
Egln3, Sptssa, Eapp, ENSMUSG00000096349, Cfl2, ENSMUSG00000113209, Baz1a, Gm20403, Mettl28, Srp54a, Ppp2r3c, Prorp, Nfkbia, Insm2, Brms1l, Mipol1, Prps1l3, Sstr1, Sec23a, Pnn, Mia2, Fbxo33, Lrfn5, Gm527, Prpf39,
Fkbp3, 9330151L19Rik, Gm49383, ENSMUSG00000099250, ENSMUSG00000105145, ENSMUSG00000105398, Arf6, ENSMUSG00000052673, L2hgdh, Dmac2l, Atl1, Map4k5, Sav1, Nin, Tmx1, Actr10, Arid4a, 3110056K07Rik, Dact1, Gpr135, Dhrs7, Six1, Mnat1, Hif1a, Sertad4b-ps,
Wdr89, Syne2, Mthfd1, Gm47525, Hspa2, 4930426I24Rik, Plekhg3, Mir5135, AI463170, Sptb, Fntb, Churc1, Gpx2, Rab15, Fut8, ENSMUSG00000112150, Gphn, Gm48226, Atp6v1d, Eif2s1, Plekhh1, Pigh, Rdh11, Rad51b, Zfyve26,
ENSMUSG00000112545, ENSMUSG00000097729, Dcaf5, Gm26796, Susd6, Gm47941, Srsf5, ENSMUSG00000112880, Smoc1, Cox16, Med6, Ttc9, Map3k9, ENSMUSG00000113303, Dpf3, Dcaf4, Riox1, Gm26571, Acot2, Pnma1, Mideas, Zfp410, Gm47484, Entpd5, Rnf113a2,
Abcd4, Dlst, Eif2b2, Mlh3, Nek9, Tmed10, Gm47819, Ttll5, Erg28, ENSMUSG00000103301, Ift43, Gm805, Gpatch2l, Vash1, Angel1, Tmed8, Samd15, Ahsa1, Vipas39, ENSMUSG00000106561, Slirp, ENSMUSG00000079036, Snw1, Adck1, Gm5655,
Nrxn3, Gtf2a1, Sel1l, Kcnk10, Spata7, Ptpn21, Eml5, Ttc8, ENSMUSG00000093419, 3300002A11Rik, Gm26839, 1700064M15Rik, Efcab11, Tdp1, Nrde2, Calm1, Ttc7b, Atxn3, Golga5, Lyset, Moap1, Unc79, Ifi27, Ifi27l2b, Ppp4r4,
Serpina1d, Serpina1e, Serpina11, Syne3, Gm47650, Glrx5, ENSMUSG00000113722, Ak7, Gm19554, Ccnk, Setd3, Evl, Gm16596, Slc25a47, Wars1, Wdr25, Dlk1, ENSMUSG00000088294, Gm3379, Hsp90aa1, Wdr20, Ankrd9, Rcor1, Traf3, Cdc42bpb,
Mark3, 2810029C07Rik, Ckb, Coa8, Bag5, Klc1, Ppp1r13b, ENSMUSG00000113088, Atp5mj, Kif26a, Gm38123, Tmem179, Inf2, Adss1, Zbtb42, ENSMUSG00000103898, Cep170b, Cdca4, Jag2, Brf1, 9230104M06Rik, Tex22, Ncapg2, D430020J02Rik, Cdca7l,
Dnah11, Gdi2, Akr1c13, Akr1c12, Pitrm1, Wdr37, Gm48374, Larp4b, Gm47405, Lgals8, Tbce, Gm48408, Rala, ENSMUSG00000113528, Elmo1, Trim27, Zkscan8, H2ac13, H2bc13, ENSMUSG00000105014, H4c12, H4c18, ENSMUSG00000106440, H4c9, 4930557F10Rik,
4930586N03Rik, Zfp322a, Abt1, ENSMUSG00000113440, H3c6, H2bc7, H2ac7, ENSMUSG00000105924, H1f4, H4c3, Hfe, Slc17a4, Carmil1, Gmnn, BC005537, Sox4, E2f3, Exoc2, ENSMUSG00000056257, A530084C06Rik, Foxf2, 1700018A04Rik, Foxc1, D930007J09Rik, Serpinb6a,
1110046J04Rik, Tubb2a, Psmg4, Gm8231, Prpf4b, ENSMUSG00000113170, Fars2, Lyrm4, ENSMUSG00000100022, Ssr1, ENSMUSG00000114525, Pak1ip1, A730081D07Rik, ENSMUSG00000100071, Tbc1d7, Gfod1, Sirt5, Nol7, Gm27007, Jarid2, Gm34991, Fam8a1, Tpmt, Kdm1b, ENSMUSG00000097375,
Ippk, Gadd45g, Gm48615, ENSMUSG00000025867, Rnf44, Gprin1, Mxd3, Lman2, Pdlim7, Tmed9, B4galt7, Ddx46, B230219D22Rik, ENSMUSG00000110477, Smad5, ENSMUSG00000098328, ENSMUSG00000098614, ENSMUSG00000098732, Klhl3, Hnrnpa0, Idnk, Gm48295, Ubqln1, Ntrk2, Tut7
